Organism: Homo sapiens
Source: Harmonizome dataset ENCODE Transcription Factor Binding Site Profiles
Set type: transcription factor binding site profile
Association: gene-transcription factor binding site profile associations by binding of transcription factor near transcription start site of gene in cell line
Measurement: transcription factor DNA-binding by ChIP-seq

Genes (2162):
A2ML1 A4GALT AAA1 AAAS AADAT AAK1 AAMDC AAMP AANAT AARD AARS2 AASDHPPT AASS ABCA1 ABCA15P ABCA17P ABCA2 ABCA3 ABCB10 ABCB6 ABCB7 ABCB8 ABCC10 ABCC4 ABCC5
ABCD1 ABCD3 ABCD4 ABCE1 ABHD13 ABHD14A ABHD14A-ACY1 ABHD14B ABHD15 ABHD17C ABHD18 ABHD3 ABHD4 ABHD5 ABHD6 ABHD8 ABI1 ABITRAM ABLIM3 ABR ABT1 ABTB2 ABTB3 ACAA1 ACAD11
ACAD8 ACADSB ACADVL ACAP3 ACAT1 ACBD3 ACBD4 ACBD5 ACBD6 ACBD7 ACCS ACE ACER2 ACER3 ACHE ACIN1 ACOT1 ACOT11 ACOT13 ACOT2 ACOT7 ACOX1 ACP2 ACP5 ACRV1
ACSF2 ACSL3 ACSS2 ACTA2 ACTB ACTC1 ACTG1 ACTL10 ACTL6A ACTL8 ACTN1 ACTR1A ACTR1B ACTR3 ACTR3C ACTR6 ACTR8 ACVR1 ACVR1C ACVR2A ACY1 ACYP2 ADA ADAM11 ADAM12
ADAM15 ADAM17 ADAM19 ADAM23 ADAM30 ADAM32 ADAM9 ADAMTS1 ADAMTS10 ADAMTS12 ADAMTS14 ADAMTS15 ADAMTS16 ADAMTS17 ADAMTS2 ADAMTS3 ADAMTS5 ADAMTS7 ADAMTS8 ADAMTSL2 ADAMTSL4 ADAMTSL5 ADAP1 ADAP2 ADCK1
ADCK5 ADCY4 ADGRA3 ADGRB2 ADGRG2 ADGRG6 ADIRF ADISSP ADK ADM ADM5 ADNP ADO ADORA1 ADORA2B ADPGK ADPRM ADPRS ADRA1B ADRA1D ADRA2A ADRA2B ADRB3 ADRM1 ADSL
ADSS1 ADSS2 AFAP1 AFF1 AFG3L2 AFMID AFP AFTPH AGA AGAP11 AGAP3 AGBL3 AGBL5 AGFG1 AGMAT AGO1 AGO2 AGPAT2 AGPS AGRN AGT AGTPBP1 AHCY AHCYL1 AHI1
AHNAK AHNAK2 AHSA1 AHSG AIFM2 AIG1 AIMP2 AIP AIPL1 AIRIM AJM1 AJUBA AK3 AK5 AK9 AKAP1 AKAP12 AKAP5 AKAP8L AKIRIN2 AKR1A1 AKR1B1 AKR1B15 AKR1C2 AKR7A2P1
ALAD ALCAM ALDH16A1 ALDH1A2 ALDH1B1 ALDH1L2 ALDH3A2 ALDH3B1 ALDH5A1 ALDH6A1 ALDH7A1 ALDH9A1 ALDOA ALG10 ALG10B ALG11 ALG13 ALG1L1P ALG2 ALG3 ALG5 ALG6 ALG8 ALG9 ALK
ALKAL2 ALKBH1 ALKBH2 ALKBH3 ALKBH4 ALKBH5 ALKBH7 ALMS1 ALOX12P2 ALOXE3 ALPL ALS2 ALS2CL AMDHD1 AMDHD2 AMER1 AMFR AMIGO2 AMIGO3 AMN1 AMOTL2 AMPD3 AMZ1 ANAPC10 ANAPC2
ANAPC4 ANAPC7 ANG ANGEL1 ANGPT1 ANGPT2 ANGPTL1 ANGPTL2 ANGPTL4 ANGPTL5 ANKAR ANKH ANKIB1 ANKK1 ANKLE1 ANKMY1 ANKMY2 ANKRD10 ANKRD11 ANKRD13B ANKRD13C ANKRD13D ANKRD17 ANKRD18A ANKRD18B
ANKRD18DP ANKRD19P ANKRD2 ANKRD20A4P ANKRD26 ANKRD30BL ANKRD31 ANKRD34A ANKRD36 ANKRD36B ANKRD37 ANKRD39 ANKRD42 ANKRD44 ANKRD45 ANKRD46 ANKRD50 ANKRD52 ANKRD53 ANKRD6 ANKRD63 ANKS6 ANO1 ANO3 ANO6
ANO9 ANP32B ANP32E ANTKMT ANTXR1 ANXA11 ANXA2 ANXA2P2 ANXA2R ANXA4 ANXA5 ANXA6 ANXA7 AOC2 AOX1 AP1AR AP1B1 AP1G2 AP1S3 AP2A2 AP3B1 AP3M1 AP3M2 AP3S1 AP3S2
AP4B1 AP4E1 AP5M1 AP5S1 APAF1 APBA1 APBA3 APBB1 APBB2 APC APH1B API5 APIP APLF APLP2 APMAP APOA1 APOA5 APOB APOBEC1 APOBEC3B APOBEC3C APOBEC3F APOE APOL2
APOM APOO APP APPL2 APRT AQP11 AQP3 AQP6 AQP7 AQR ARAF ARB2A ARC ARF4 ARF5 ARF6 ARFGAP2 ARFGEF2 ARFIP1 ARFRP1 ARG2 ARHGAP10 ARHGAP12 ARHGAP19 ARHGAP19-SLIT1
ARHGAP20 ARHGAP22 ARHGAP26 ARHGAP27 ARHGAP29 ARHGAP4 ARHGAP40 ARHGAP42 ARHGDIA ARHGEF1 ARHGEF10L ARHGEF12 ARHGEF16 ARHGEF17 ARHGEF2 ARHGEF26 ARHGEF26-AS1 ARHGEF28 ARHGEF3 ARHGEF39 ARHGEF40 ARHGEF7 ARID2 ARID4B ARID5A
ARID5B ARIH1 ARIH2 ARIH2OS ARK2N ARL14EP ARL15 ARL2 ARL2-SNX15 ARL3 ARL4A ARL4C ARL5C ARL6 ARL6IP1 ARL6IP4 ARL6IP6 ARL8B ARMC10 ARMC12 ARMC5 ARMCX5 ARMCX5-GPRASP2 ARMCX6 ARPC1A
ARPC3 ARPC5 ARPC5L ARPP19 ARRB1 ARRB2 ARRDC3 ARSA ARSB ARSI ARSJ ARSK ART4 ARTN ARV1 ARVCF ASAH1 ASAP1 ASAP2 ASAP3 ASB6 ASB8 ASB9P1 ASF1A ASF1B
ASIC1 ASL ASNS ASNSD1 ASPHD1 ASTL ATAD1 ATAD2 ATAD2B ATE1 ATF1 ATF4 ATF7IP ATG101 ATG12 ATG13 ATG16L1 ATG16L2 ATG2A ATG3 ATG4C ATG5 ATL1 ATL2 ATL3
ATM ATMIN ATN1 ATOH7 ATOH8 ATOSA ATOSB ATOX1 ATP10D ATP1B1 ATP1B3 ATP2A1 ATP2B4 ATP5F1D ATP5F1E ATP5MC2 ATP5MC3 ATP5ME ATP5MG ATP5MJ ATP5PF ATP6V0A1 ATP6V0B ATP6V0CP3 ATP6V0D1
ATP6V0E1 ATP6V0E2 ATP6V1A ATP6V1C1 ATP6V1D ATP6V1F ATP6V1G1 ATP6V1G2 ATP7A ATP7B ATP8A1 ATP8B2 ATP8B3 ATP9A ATRAID ATXN1 ATXN2L ATXN3 ATXN7L1 ATXN7L2 ATXN7L3 ATXN7L3B AURKAIP1 AVPI1 AVPR1A
AXDND1 AXIN1 AXIN2 AZGP1P1 AZI2 AZIN1 B2M B3GALNT2 B3GALT4 B3GALT6 B3GAT2 B3GAT3 B3GLCT B3GNT7 B4GALNT1 B4GALT1 B4GALT4 BACC1 BACE1 BACE2 BACH2 BAG1 BAG2 BAG3 BAHD1
BAIAP2L1 BAK1 BAMBI BANF1 BANK1 BANP BAP1 BARX2 BASP1 BATF2 BATF3 BAZ1A BAZ1B BAZ2A BBIP1 BBOF1 BBOX1 BBS10 BBS12 BBS4 BBS5 BBS9 BCAM BCAP29 BCAP31
BCAR3 BCAS4 BCAT1 BCAT2 BCDIN3D BCKDHB BCL11A BCL11B BCL2 BCL2L1 BCL2L11 BCL2L12 BCL2L13 BCL6B BCL7C BCLAF1 BCO2 BCR BCRP2 BCS1L BDH2 BDKRB1 BDNF BDNF-AS BDP1
BECN1 BEND3 BEND6 BEST4 BGN BHLHE40 BHLHE41 BHMT BICD1 BICD2 BICDL1 BICDL3P BIK BIN1 BIRC2 BIRC3 BIRC7 BIVM BKGD BLID BLM BLOC1S2 BLOC1S3 BLOC1S4 BLOC1S5
BLOC1S5-TXNDC5 BLOC1S6 BLVRB BMF BMP1 BMPER BMPR1A BMPR1B BMPR2 BNC2 BNIP1 BNIP2 BNIP3L BOD1 BOD1L1 BOLA3 BOLA3-DT BOLL BORCS6 BPI BPIFA2 BPTF BRAF BRAT1 BRCA1
BRD4 BRD7 BRD8 BRF2 BRI3 BRI3BP BRINP3 BRMS1 BRMS1L BRPF1 BRPF3 BRSK2 BRWD1 BRWD1-AS1 BRWD3 BSPRY BTBD1 BTBD17 BTBD18 BTBD7 BTC BTD BTF3 BTG1 BTG2
BTG4 BTN2A3P BUB3 BYSL BZW1 BZW2 C10orf88 C11orf16 C11orf24 C11orf86 C12orf42 C12orf56 C12orf57 C12orf71 C14orf119 C14orf132 C15orf40 C15orf61 C16orf86 C16orf95 C17orf100 C17orf58 C17orf75 C18orf54 C19orf12
C19orf73 C1GALT1 C1orf115 C1orf122 C1orf174 C1orf220 C1orf50 C1orf52 C1orf54 C1orf56 C1QB C1QBP C1QC C1QL1 C1QL3 C1QL4 C1QTNF1 C1R C1RL C1RL-AS1 C1S C20orf203 C20orf96 C21orf58 C2CD3
C2CD4A C2CD5 C2orf69 C2orf81 C3orf18 C3orf36 C3orf49 C3orf52 C3orf80 C4orf33 C4orf36 C4orf46 C5orf15 C5orf22 C5orf34 C5orf63 C6orf120 C6orf132 C6orf52 C6orf89 C8G C9orf163 C9orf40 C9orf50 CA11
CA13 CA14 CA2 CAAP1 CAB39 CAB39L CABCOCO1 CABLES2 CACHD1 CACNA1C CACNA1H CACNA1S CACNA2D1 CACNB3 CACYBP CAD CADM1 CADPS2 CAGE1 CALB2 CALCB CALD1 CALHM5 CALM1 CALM2
CALR CAMK1D CAMK2D CAMK4 CAMKK2 CAMLG CAMTA1 CAMTA2 CAND1 CAND2 CAP1 CAPG CAPN1 CAPN10 CAPN15 CAPN5 CAPN7 CAPRIN2 CAPSL CAPZA1 CAPZA2 CARD6 CARD8 CARD9 CARINH
CARM1 CARNMT1 CARS2 CASC2 CASD1 CASKIN1 CASKIN2 CASP10 CASP2 CASP3 CASP6 CASP7 CASP8 CASP9 CATIP CATSPER4 CATSPERD CATSPERG CATSPERT CAV1 CBFB CBL CBLB CBLL1 CBLN2
CBLN3 CBR1 CBR4 CBS CBX2 CBX4 CBX6 CBY3 CC2D1B CC2D2B CCBE1 CCDC102A CCDC107 CCDC110 CCDC117 CCDC124 CCDC127 CCDC14 CCDC142 CCDC144BP CCDC144CP CCDC148 CCDC149 CCDC150 CCDC159
CCDC163 CCDC171 CCDC175 CCDC178 CCDC18 CCDC180 CCDC184 CCDC24 CCDC38 CCDC39 CCDC40 CCDC42 CCDC43 CCDC47 CCDC59 CCDC6 CCDC63 CCDC66 CCDC69 CCDC7 CCDC71L CCDC73 CCDC8 CCDC80 CCDC82
CCDC83 CCDC85A CCDC85B CCDC87 CCDC88A CCDC88C CCDC90B CCDC97 CCDC9B CCL1 CCL27 CCN1 CCN2 CCNA2 CCNB2 CCND1 CCNDBP1 CCNE2 CCNF CCNI2 CCNJ CCNK CCNL1 CCNL2 CCNP
CCNQ CCNT1 CCNT2 CCNYL1 CCP110 CCPG1 CCR1 CCR10 CCS CCSER2 CCT2 CCT3 CCZ1 CCZ1B CD14 CD160 CD164 CD22 CD274 CD276 CD2BP2 CD300LG CD38 CD55 CD58
CD6 CD80 CD82 CD83 CD8A CDA CDADC1 CDC14A CDC14B CDC20 CDC20B CDC25B CDC26 CDC34 CDC37 CDC37L1 CDC40 CDC42BPA CDC42BPB CDC42BPG CDC42EP1 CDC42EP2 CDC42EP4 CDC42SE1 CDC42SE2
CDC45 CDC7 CDC73 CDCA3 CDCA4 CDCA7 CDCA8 CDH11 CDH13 CDH2 CDH23 CDH24 CDH4 CDHR2 CDIN1 CDIPT CDK13 CDK14 CDK17 CDK20 CDK2AP1 CDK3 CDK5RAP3 CDK8 CDK9
CDKL4 CDKN1C CDKN2A CDKN2A-AS1 CDKN2AIP CDKN2B CDKN2B-AS1 CDKN2C CDKN3 CDON CDR2L CDRT15P3 CDRT7 CDS2 CDV3 CDX1 CDYL2 CEACAM1 CEACAM3 CEACAM5 CEACAM6 CEACAM8 CEBPA CEBPB CEBPD
CEBPE CEBPG CELF1 CELF2 CELF5 CELSR3 CEMIP CEMP1 CENATAC CEND1 CENPA CENPB CENPF CENPH CENPL CENPM CENPN CENPO CENPP CENPS CENPS-CORT CENPV CEP104 CEP120 CEP126
CEP135 CEP152 CEP162 CEP192 CEP350 CEP43 CEP57 CEP57L1 CEP70 CEP85 CEP95 CERCAM CERK CERKL CERS1 CES3 CETN4P CFAP161 CFAP184 CFAP20 CFAP206 CFAP276 CFAP299 CFAP300 CFAP410
CFAP418 CFAP46 CFAP52 CFAP53 CFAP58 CFAP68 CFAP69 CFAP73 CFAP77 CFAP90 CFAP95 CFAP97 CFAP97D1 CFL1 CFL1P1 CFLAR CFLAR-AS1 CGB1 CGB2 CGB7 CGRRF1 CHAC1 CHAC2 CHAF1A CHCHD10
CHCHD4 CHCHD5 CHCHD6 CHCT1 CHD1L CHD2 CHD3 CHD9 CHDH CHEK1 CHEK2 CHGB CHMP4A CHMP5 CHN1 CHP1 CHPF2 CHPT1 CHRAC1 CHRM1 CHRNA1 CHRNA3 CHRNA5 CHRNA7 CHRND
CHRNE CHST11 CHST12 CHST13 CHST2 CHST7 CHSY1 CHSY3 CHUK CIAO1 CIART CIB1 CIB2 CIDEB CILP CIMIP5 CIMIP6 CIRBP CIRBP-AS1 CIROZ CISD3 CISH CITED2 CITED4 CIZ1
CKAP4 CKAP5 CKB CKLF CKLF-CMTM1 CKS1B CLASP2 CLASRP CLCF1 CLCN2 CLCN3 CLDN1 CLDN11 CLDN12 CLDN2 CLDN23 CLDN6 CLEC11A CLEC12B CLEC16A CLGN CLIC4 CLIC6 CLINT1 CLIP1
CLN3 CLN5 CLOCK CLPB CLPX CLSPN CLTA CLTB CLU CLUHP3 CLUL1 CLYBL CMAHP CMC2 CMIP CMKLR1 CMPK1 CMPK2 CMSS1 CMTM2 CMTM3 CMTM4 CMTM8 CNDP2 CNEP1R1
CNIH1 CNIH3 CNKSR3 CNN3 CNNM2 CNNM3 CNNM4 CNOT10 CNOT11 CNOT3 CNOT4 CNOT6L CNOT7 CNOT8 CNPPD1 CNPY1 CNPY2 CNST CNTFR CNTNAP1 CNTNAP4 CNTNAP5 CNTROB COA1 COA5
COBLL1 COCH COG1 COG2 COG3 COG5 COG6 COG8 COIL COL12A1 COL13A1 COL14A1 COL16A1 COL18A1 COL19A1 COL1A1 COL1A2 COL20A1 COL21A1 COL23A1 COL26A1 COL27A1 COL5A1 COL5A2 COL6A2
COL6A4P1 COL8A1 COL8A2 COL9A2 COLCA1 COLEC11 COMMD2 COMMD6 COMMD7 COMMD8 COMTD1 COPA COPE COPRS COPS4 COPS5 COPS7B COPS8 COPZ1 COPZ2 COQ10A COQ10B COQ2 COQ5 CORIN
CORO1C CORO2A CORO2B CORO7 CORO7-PAM16 COTL1 COX11 COX14 COX15 COX20 COX6A1 COX6C COX7A2L COX7B COX8A COXFA4L3 CPAP CPE CPEB1 CPEB2 CPEB3 CPED1 CPLANE1 CPN2 CPNE1
CPNE2 CPNE3 CPNE4 CPNE5 CPNE7 CPS1-IT1 CPSF1 CPSF3 CPSF7 CPT1C CPT2 CPZ CRABP2 CRACR2A CRB2 CRBN CRCP CREB1 CREB3L1 CREB3L2 CREB3L4 CREB5 CREBRF CREBZF CREG2
CRELD1 CREM CRH CRIM1 CRIP1 CRIP3 CRIPT CRK CRKL CRLF3 CRLS1 CRY1 CRY2 CRYBA2 CRYBB2P1 CRYBG1 CRYM CRYZ CS CSDE1 CSF1R CSF3 CSHL1 CSK CSMD3
CSNK1A1 CSNK1G1 CSNK2A2 CSPP1 CSRNP1 CSRP1 CSRP2 CST9 CSTF2 CSTF3 CT62 CTBP2 CTC1 CTCF CTDSPL2 CTHRC1 CTIF CTNNA3 CTNND1 CTNS CTPS1 CTR9 CTRL CTSA CTSC
CTSL CTSO CTTNBP2 CTTNBP2NL CTU1 CTXN1 CUL4A CUL5 CUTA CUTC CUX1 CWC27 CX3CL1 CXADR CXCL12 CXCL2 CXCL3 CXCL5 CXorf58 CXXC1 CXXC5 CYB561 CYB561D1 CYB561D2 CYB5A
CYB5B CYB5D1 CYB5R1 CYB5R4 CYBRD1 CYC1 CYP1B1 CYP20A1 CYP26A1 CYP26C1 CYP27B1 CYP2A6 CYP3A7 CYP46A1 CYP4V2 CYP51A1 CYREN CYRIB CYSTM1 CYTH3 CYTH4 CYTL1 D2HGDH DAAM1 DAAM2
DAB1 DAB2 DAB2IP DACT1 DACT3 DAD1 DAGLA DALRD3 DAPK2 DAPK3 DARS2 DAZAP1 DAZAP2 DBF4 DBIL5P DBNDD1 DBP DCAF10 DCAF12 DCAF13 DCAF15 DCAF17 DCAF5 DCC DCLK2
DCLK3 DCLRE1B DCLRE1C DCPH1 DCTD DCTN1 DCTN2 DCTN6 DCTPP1 DCUN1D4 DCXR DDAH1 DDAH2 DDB1 DDB2 DDHD1 DDIAS DDIT4 DDOST DDR2 DDX10 DDX11 DDX18 DDX20 DDX21
DDX23 DDX3X DDX41 DDX42 DDX46 DDX47 DDX49 DDX5 DDX55 DDX6 DDX60 DEAF1 DECR1 DECR2 DEDD DEF6 DEF8 DEFB121 DEFB132 DEK DEMA1 DENND1B DENND1C DENND2C DENND3
DENND4B DENND6B DENR DEPDC1 DEPDC1B DEPDC5 DEPDC7 DEPP1 DEPTOR DERL2 DESI2 DET1 DFFB DGAT1 DGCR6 DGCR8 DGKA DGKD DGKE DGKH DHFR DHRS1 DHRS13 DHRS3 DHRS4
DHRS4-AS1 DHRS4L1 DHRS7 DHRS7B DHTKD1 DHX29 DHX34 DHX35 DHX8 DHX9 DIAPH1 DIAPH2 DIP2B DIPK1A DIPK2A DIRAS1 DIRAS2 DIRAS3 DIRC3 DIS3 DKFZP434A062 DKK1 DKK2 DKKL1 DLAT
DLC1 DLEC1 DLEU1 DLEU2 DLG4 DLK2 DLL3 DLL4 DLX1 DLX2 DLX3 DMAC2 DMAC2L DMAP1 DMRTA1 DMTN DMXL2 DNAAF2 DNAAF3 DNAAF5 DNAAF9 DNAH10 DNAH3 DNAH7 DNAI7
DNAJB14 DNAJB2 DNAJC10 DNAJC11 DNAJC16 DNAJC21 DNAJC22 DNAJC6 DNASE1 DNER DNLZ DNM1 DNM2 DNM3OS DNMBP DNMT3A DNMT3B DNPEP DNPH1 DNTTIP1 DOC2GP DOCK3 DOCK4 DOCK5 DOCK6
DOK2 DOP1A DPAGT1 DPEP3 DPF2 DPF3 DPH1 DPH2 DPH3 DPH6 DPH7 DPP3 DPP8 DPP9 DPY19L1 DPYSL3 DPYSL5 DRC12 DRC2 DRC8 DRD1 DRD3 DRG2 DROSHA DSEL
DSN1 DSTYK DTD1 DTL DTWD1 DTWD2 DTX4 DUS4L DUSP1 DUSP10 DUSP11 DUSP12 DUSP13B DUSP14 DUSP16 DUSP18 DUSP2 DUSP23 DUSP28 DUSP3 DUSP4 DUSP5 DUSP7 DUT DVL1
DYNC1I2 DYNC1LI2 DYNC2H1 DYNLL1 DYNLL2 DYNLT1 DYRK2 DYRK3 DYSF DZIP1L E2F1 E2F2 E2F3 E2F5 E2F6 EAF1 EAPP EARS2 EBF2 EBPL ECE2 ECHDC1 ECHDC2 ECI1 ECSIT
EDAR EDEM2 EDIL3 EDN1 EDN2 EEA1 EEF1D EEF2 EEF2K EEIG2 EEPD1 EFCAB10 EFCAB11 EFCAB13 EFCAB7 EFEMP2 EFHD1 EFL1 EFNA4 EFNA5 EFNB1 EFNB2 EFR3B EGFEM1P EGFLAM
EGLN2 EGR1 EGR2 EGR3 EHBP1 EHBP1L1 EHD1 EHD2 EHD3 EHD4 EI24 EID1 EID2 EID2B EIF1 EIF1AD EIF1AY EIF1B EIF2AK3 EIF2B2 EIF2B4 EIF2B5 EIF2D EIF2S1 EIF2S2
EIF2S3 EIF3D EIF3F EIF3G EIF3I EIF3J EIF4E EIF4E2 EIF4EBP1 EIF4EBP3 EIF4ENIF1 EIF4G2 EIF4G3 EIF5 EIF5A EIF5B ELAVL3 ELF3 ELF5 ELFN1 ELFN2 ELK4 ELL ELL2 ELL3
ELMO3 ELMOD2 ELN ELOF1 ELOVL1 ELOVL2 ELOVL4 ELOVL7 ELP6 EMC6 EMC9 EME2 EMID1 EMILIN1 EML3 EML5 EML6 EMP2 EMSY ENC1 ENDOD1 ENDOG ENG ENKD1 ENO1
ENO1-AS1 ENOPH1 ENOSF1 ENOX1 ENOX2 ENPP1 ENTPD4 ENTPD5 ENTPD6 ENTPD7 ENY2 EOGT EOLA2 EOMES EP300 EP400 EPAS1 EPB41L2 EPB41L4A EPB41L4A-AS1 EPB41L4B EPC1 EPC2 EPCIP-AS1 EPGN
EPHA1 EPHA2 EPHA4 EPHA5 EPHA6 EPHB1 EPHB2 EPHB3 EPHB4 EPHB6 EPHX1 EPHX4 EPM2A EPM2AIP1 EPN2 EPN3 EPO EPOR EPPIN EPPIN-WFDC6 EPRS1 EPS8 ERAL1 ERAP1 ERBB3
ERBIN ERC1 ERCC4 ERCC5 ERCC6 ERGIC1 ERH ERI2 ERICH5 ERICH6 ERLIN2 ERMARD ERMN ERMP1 ERO1A ERO1B ERP27 ERP29 ERP44 ESAM ESCO1 ESF1 ESPL1 ESPN ESR2
ESRP1 ESRRA ESS2 ESYT1 ESYT2 ETFB ETFDH ETS2 ETV1 ETV7 EVA1C EVC EVC2 EVI5L EWSAT1 EXD1 EXD3 EXO1 EXO5 EXOC5 EXOC6B EXOC7 EXOG EXOSC1 EXOSC3
EXOSC6 EXOSC8 EXT1 EXT2 EXTL3 EYA1 EYA3 EYA4 EZH1 EZR F10 F2R F2RL1 F3 F5 FA2H FABP5 FADS1 FADS2 FADS3 FAF1 FAF2 FAHD2A FAM107A FAM107B
FAM110B FAM111A FAM111B FAM114A1 FAM117A FAM120A FAM120AOS FAM124A FAM131C FAM133B FAM13B FAM149A FAM151B FAM156A FAM162A FAM162B FAM167A FAM167B FAM171A1 FAM171A2 FAM171B FAM177B FAM184A FAM193B FAM194C
FAM199X FAM201A FAM215A FAM216A FAM217B FAM220A FAM221A FAM222A FAM222B FAM225A FAM225B FAM227B FAM228A FAM229B FAM241A FAM241B FAM24B FAM24B-CUZD1 FAM32A FAM3C FAM43A FAM47E-STBD1 FAM50B FAM53B FAM53C
FAM66B FAM66C FAM76A FAM76B FAM78B FAM86HP FAM89B FAM8A1 FANCC FANCF FANCI FANCL FANCM FANK1 FAR1 FARP1 FARS2 FAS FAS-AS1 FASN FAT1 FAT4 FATE1 FAXC FAXDC2
FBL FBLN1 FBXL13 FBXL14 FBXL19-AS1 FBXL21P FBXL7 FBXL8 FBXO11 FBXO16 FBXO17 FBXO30 FBXO31 FBXO32 FBXO34 FBXO4 FBXO41 FBXO42 FBXO43 FBXO46 FBXO48 FBXO6 FBXO7 FBXO9 FBXW5
FCHO2 FCHSD2 FCN3 FDPS FDX1 FDXACB1 FEM1A FEM1B FEN1 FER FERMT2 FERMT3 FES FFAR1 FGD6 FGF1 FGF11 FGF14-IT1 FGF18 FGF19 FGF2 FGF20 FGF5 FGF7 FGF8
FGF9 FGFBP2 FGFBP3 FGFR1 FGFR4 FHIP1A FHIP2A FHOD1 FHOD3 FIBCD1 FIBIN FIBP FIG4 FIGLA FIGN FIMP1 FIS1 FITM2 FJX1 FKBP10 FKBP11 FKBP1A FKBP1A-SDCBP2 FKBP3 FMC1
FSAF1 FYB2 GARIN1A GASK1B GET3 GOLM2 GON7 GPAT3 GPAT4 GRK2 HAPSTR1 HDHD5 HOATZ HPF1 HROB HYCC1 HYCC2 IFT38 IL40 INAVA INKA1 INKA2 INSYN2A INSYN2B INTS15
KCNJ5-AS1 KNL1 LINC01621 LINC02210 LINC02716 LINC02870 LINC02872 LINC02875 LINC02908 LINC02913 LINC03040 LINC03042 LRATD1 LRATD2 LTAP1 MAIP1 MIDEAS MINDY1 MINDY2 MINDY4 MIR1915HG MIR646HG MISO1 MIX23 MTNAP1
MTRES1 MUCL3 MYG1 NALF1 NCBP3 NIBAN2 NKAPD1 NOCT ODAD1 ODAD3 ODAPH ODR4 OTULINL PABIR1 PCOTH PGCKA1 PHETA2 PIERCE1 PKD1L1-AS1 POLR1G POPDC1 POPDC1-AS1 POU2AF3 PRMT2IP PSME3IP1
RAB5IF RBIS RETREG2 RETREG3 REX1BD RIGI RIPOR2 RIPOR3 RMC1 RRM2 RTL10 RTL8A S1PR3 SACK1D SAXO5 SGF29 SHLD2 SINHCAF SIRAL1 SLF1 SLIRP-OT1 SMIM29 SPACDR SPMIP4 SPRING1
STMP1 STUM TAFA2 TAFA3 TASOR2 TEDC1 TENT5A TENT5C TEX55 TIMCC TLCD3B TLE5 TMEM121B TMEM266 TMEM267 TRAPPC14 TRIR TRMO TSLIG3A TSLIG3B TSLIG3C TSPOAP1 UQCC4 UQCC6 UTP25
VCF1 VMA22 VPS35L VSIR WHRN XTBD1 YJU2 YWHAH-AS1 ZBED11 ZFTA ZFTRAF1 ZNF22-AS1

Gene list: CTCF_fibroblast of lung_hg19_3
